# transmembrane histidine kinase cytokinin receptor activity

Organism: Arabidopsis thaliana
Source: Gene Ontology annotations
Aspect: molecular function
Evidence codes: IDA direct assay

Combining with a cytokinin and transmitting the signal from one side of the membrane to the other to initiate a change in cell activity by catalysis of the reaction: ATP + a protein-L-histidine = ADP + a protein-L-histidine phosphate.

Genes annotated directly (1):
- WOL (CHASE domain containing histidine kinase protein): enables, IDA PMID:11230563

Identifier: GO:0009885
Parent terms: is a transmembrane receptor histidine kinase activity; is a cytokinin receptor activity
